regulation of atrial cardiac muscle cell membrane repolarization
Bos taurus, Gene Ontology annotations

Any process that modulates the establishment or extent of a membrane potential in the polarizing direction towards the resting potential in an atrial cardiomyocyte.

Identifier: GO:0060372
Synonyms: regulation of atrial cardiac muscle cell repolarization; regulation of atrial cardiomyocyte membrane repolarization
Parent terms: is a regulation of cardiac muscle cell membrane repolarization
Regulates: regulates atrial cardiac muscle cell membrane repolarization
Aspect: biological process
Evidence codes: IEA electronic annotation

Genes annotated directly: involved in, IEA (4):
KCNA5, KCNQ1, NPPA, SCN5A
